Organism: Mus musculus (genes given as human orthologs)
Source: Harmonizome dataset Allen Brain Atlas Adult Mouse Brain Tissue Gene Expression Profiles
Set type: tissue
Association: gene-tissue associations by differential expression of gene across tissues
Measurement: gene expression by in situ hybridization

High expression (1575):
PHACTR3, SULT6B1, SOX15, PREX2, CORO2B, PALS2, MIER1, G6PD, CDKN1B, PIEZO1, HK2, IMPDH1, PALM, PNMA3, CUL3, TMEM201, LIN28A, SEPTIN2, GLI1, RIMS2, THEM4, HDAC8, THAP12, XRCC1, GAREM2,
PHC2, SLC7A10, GPR180, LHPP, TMEM179B, CDK5RAP2, ELOVL2, HOPX, RCOR2, STRN3, NAT8B, INPP5E, RPTOR, TJP2, SHANK3, CEP120, HIPK2, RAPGEFL1, RO60, GPR160, CEP76, NEURL1, FGF7, NAV2, C1orf21,
POLR3K, PATJ, PCBP4, PEX13, ZNF775, MLPH, SFR1, LRRK1, GOLPH3, SESTD1, GDPD1, RMND5A, LUZP2, TBX3, VPS13B, GAB2, RRP1B, AFF1, TOMM40L, PAXBP1, PRSS57, PTPRZ1, CDC42BPA, NPAS3, MRGPRX4,
C20orf173, TMEM109, SLC41A3, ORAI3, HES3, SFXN5, DIPK2A, MRPS25, SLC35E4, SMG1, FOXF2, LGI4, PCP2, DOCK11, BIRC2, RMDN3, DUS3L, ALPK2, SRD5A3, ZNF799, SPRY3, PIGK, FOXK2, LRIG1, HOXD1,
ARHGAP31, SPECC1, EFHB, TOLLIP, CCL3L3, ZNF787, MYORG, TREH, RADIL, CEP126, JMJD1C, LXN, PPARGC1B, DGKZ, FAM78B, PI16, CRKL, SLC66A2, UAP1L1, CNTN6, ERC1, PRAG1, ZNF687, SYTL3, MIA3,
SMOX, UGGT2, HIF3A, MLXIP, KCNT1, ANGPTL6, PPFIA1, B3GALNT2, TRIM29, SRRT, HTR1B, RICTOR, KCTD2, KHNYN, CEP72, LCAT, MAZ, ITPRIPL2, JUP, POLE4, PRPF38B, KHSRP, DGCR2, COL5A3, AMT,
CALHM2, INPP4A, PSPC1, ZNF526, CD207, PCDHAC2, FNIP2, MYBPC1, COX17, MCC, HERPUD2, NR1I2, FGD3, PAQR6, VGLL3, CNR1, DVL2, SLC35C1, NWD1, THOC7, PLP2, GNAQ, AGTRAP, NEXN, PDE9A,
DAO, MRPL9, NTN1, TM6SF1, TSPAN11, ARAP1, RDH11, CHERP, CDH18, NEUROD2, PTCHD4, TRIL, SRI, TXLNB, HEPACAM, LRRC58, POGK, ARFGAP1, NYAP2, PRKG1, SPTB, MYEF2, INSM2, DAP, RBL2,
ARHGAP26, TNC, CDC42EP4, DCK, HBEGF, OR1L8, PKP3, APH1B, CASQ2, MGAT2, PPP6R2, PTPRM, MTSS1, BCAR1, MTCL1, LINGO3, PRMT2IP, FOXP4, TFF1, PDHX, SMC3, ACSBG1, ARHGAP5, GSAP, RAB5IF,
KMT2A, B3GNT5, SLC35D1, PCSK6, ACKR1, OTC, TMBIM1, SCRN1, KITLG, RGMA, SNAPC3, TMEM64, ARHGAP20, BICDL1, METRN, GP6, ZDHHC14, GAL3ST3, LGR4, SLC9A5, RPRD1B, CNNM1, GABPB2, GSKIP, CD70,
PPDPF, MYOD1, OPN3, STK17B, ARHGEF37, RAF1, ABCD3, SLC9A3, COL18A1, IFTAP, RELA, MAN2A2, WNK2, GIPC2, MAP3K12, UQCR10, RAB43, THSD7A, CDH15, IGFBP5, ETV1, HIPK3, TMX3, MAST1, SYBU,
IDE, SLC1A6, TUT4, PPT2, PTPRR, GPR63, CALU, RFX1, SLC25A18, CATSPER1, STAC, KRABD3, MLLT6, SNRNP200, C9orf50, GALNT13, LMNB2, LAMTOR3, VPS37D, MRTFB, EXOSC1, QRSL1, THRAP3, PLEKHD1, SLC7A8,
UNK, ELOVL4, SLC20A2, ZNF780B, WNT3, SVIL, PEPD, ERICH6, SYNDIG1, TRIM10, CHD8, TEX261, LAPTM4B, TMEM47, EMC7, PRPS1L1, CDH22, PLA2G2E, TIMP4, MPIG6B, CXXC5, ELOVL6, BTBD3, ZNF32, DPP6,
HSD11B1, PIGS, C3orf18, DCTN1, DEGS1, KCNA6, FAR2, DCUN1D5, SLC22A4, CCNDBP1, EN2, CTDSP1, CTHRC1, SOCS3, HOMER3, TMPRSS11E, RXYLT1, PTAR1, LOC100507656, ZNF445, CNDP2, GNG13, MANBA, RGS8, ODF2,
KRT27, PDP2, DARS1, INTS6, CBFA2T3, KLHL31, CNOT4, RGL3, KCNIP1, PTPN13, RPS6KB2, PPP1R17, B4GALT4, FAM107B, TMEM41A, MEGF10, EBF1, H2AZ2, CLDND1, IK, FRS2, GRID2, NUMA1, PRR9, CHN2,
RAB34, HNRNPLL, APPL2, TRPC3, RNF19B, WIZ, EXOC6B, DYNLT1, PI15, BZW2, SCFD1, SLCO5A1, LSMEM1, PCDHGC3, INCENP, RNH1, SNRK, HYLS1, TOB2, PCGF2, KCNC1, ABLIM1, GDF10, PLXDC1, PLPP6,
ADAM11, UBE2L3, BOC, GPR37L1, OPA3, CNPPD1, SCN2B, PLPBP, PDE5A, DUSP10, THOC2, AP1AR, TMEM80, PDCL, PKD2L2, CYP4F12, RPS6KA1, ZRANB1, ATP2A3, PSIP1, FAF2, TREML1, MTCH2, PSD2, MMP24,
NTM, IER3, CFL1, GRIA4, MPEG1, FAM107A, DIRAS2, VAPA, RELN, LRP8, TMEM250, ARAP2, PSEN2, ITCH, PREX1, YIF1B, HTRA3, MIER3, INTS11, TST, LIN7A, CERK, SNED1, FOXO3, TMEM135,
KIT, IFNGR2, ELAVL3, CUEDC1, VGLL2, RAB5B, MAPKBP1, PLEKHO2, UBL7, CBLL1, TEX2, MSI1, GRIN2C, GTPBP10, VWCE, GOLGA7B, LRRFIP1, NEK8, MRPL49, DGKD, CHML, CASR, LRRC20, CYP20A1, CIB1,
AKT1S1, HDDC2, C18orf32, ST3GAL2, PROK2, AIFM3, PCDHGA8, MICB, NEUROD1, NT5M, AKT2, METTL5, RIMS1, ARFRP1, MMP25, CCDC71L, ACTL6A, PMM2, DRG2, FOSL1, BDKRB1, DPF3, EEF1AKMT1, ITGB1BP1, CEP295NL,
ACOT2, ITGA6, KIF13A, PIGT, C20orf141, FZD1, ZFP62, IPO5, PIM1, KATNB1, CRTAM, ANO6, PKIB, BTG1, KYAT1, SPSB1, ASRGL1, SLC25A40, PAK4, FMOD, ZEB1, TSPAN31, RAD9A, C1QTNF12, PHF3,
GLDC, DIDO1, SIX2, HPCAL1, TMEM89, RNF112, CXCL14, FBXL3, MOB4, SRRM4, TERF2, CABP4, C1orf162, BTBD1, EHD2, EDNRB, CBLN3, CALB2, ST8SIA5, COL27A1, LALBA, CLN6, GRIK2, KCNK10, PTGER1,
LRCH1, IGLON5, PIKFYVE, OR1S1, MIEF1, HTRA1, INHA, TSPAN15, UMODL1, GOLIM4, MYO10, TMEM185A, NHSL1, MTUS1, KPNA6, WDR20, CELF4, PCDHGA1, LRRC63, SPHKAP, NHERF1, ADPRHL1, JRKL, BMF, DUSP5,
CHD7, SYT12, NADK, UBN2, EXPH5, MPZL1, SLC4A4, PWWP2A, P2RX4, ZFAND4, RNF43, MPP3, BRPF1, FAM124B, CKAP2L, MFSD12, LURAP1, FAAP24, VMAC, MNT, TMEM94, KCNN3, CADM3, TTLL5, PIK3R3,
SKI, DENND10, METTL4, ARRB1, GIT2, ATP1B2, FOXD4, GRM4, BCAR3, SLURP1, GNPDA2, USP6NL, ZNF496, DNAJC3, JAGN1, CYTH3, NUMB, SELENON, NCAPD3, PCDHB8, KLHL9, RAB21, DIPK1C, IFT140, SRL,
PPM1B, GNA13, TXNDC15, TLNRD1, RPL7L1, OPRD1, ABCG1, FABP2, TIPE2, KPNA4, BCL6, UBASH3B, ASPH, PIGG, MRPL53, DPY19L3, POLR1B, ZBTB46, ANXA6, MGST2, ASTN2, H1-0, PLAU, H4C16, ZIC1,
THEMIS, DOCK9, MYBPC3, CCDC90B, PCDHGA6, KDM5C, FYB1, CYP26B1, KCNIP4, GAPT, ATF7IP, PIK3CA, PLA2G2F, A2M, LHX1, PLCB3, GSR, HORMAD2, MFAP3L, CENPN, PTPN9, CCDC137, KRT76, PIGC, MGAT5,
ECE1, WASF3, NXT2, AUTS2, RAB3D, ATXN7, SHISA6, TFCP2L1, NREP, YTHDC2, CBLN1, TCOF1, PHF5A, ERRFI1, C1orf198, MARCHF4, NKAIN1, ACBD5, CDCP1, TMEM266, SERINC2, SMARCD2, PELP1, NOBOX, CARD6,
DKK4, ZNF777, OR7C2, LY75, CCDC28B, TMEM45A, PPP1R16B, CALHM4, CELSR1, ARHGEF26, TSSK4, DIPK1B, DNM3, FAM167A, CAMKK2, PTPN22, FREM1, ANK3, TRIOBP, SIL1, GPR137C, CCNT2, NEK2, VPS26B, SEC61A1,
SMAD9, COPB2, SLC6A1, GPRC5C, KICS2, FCGR1A, ZBTB22, TMEM69, IL17RE, INPP5J, SLC16A11, MDK, SUOX, CREG1, RIMS3, PDE1C, SUZ12, RUNDC3B, SNX19, WSCD2, SLC7A7, KNOP1, NFIC, TUBGCP4, MAX,
PADI2, C14orf93, BAG4, PCCB, ZFPM2, TNRC18, ITGA2, EXOC3L4, FAM117A, GGN, PCDHGA3, PSORS1C2, SPZ1, PLEKHO1, IL16, PRDM16, SELENOS, COX18, KCNK4, PCDHGB2, FMN2, KCNK13, RPRD2, PKHD1L1, CD300A,
HCN4, CD79A, HCN1, PHF2, PARP6, INSYN1, PHF8, TP53BP2, PFKFB4, OSBPL2, CHLSN, KMT5A, CDKN1A, KRT6B, SUN1, FRRS1L, SON, SLC2A8, ARHGAP28, ATP13A3, SAP130, RNFT2, ALKBH5, HMGCL, SDHD,
WNT4, PAGR1, SH2B2, SMARCD1, WWTR1, PHACTR4, FAAP100, PARP1, PRIMPOL, PNPLA3, VIM, PACSIN3, PAX2, SMARCC2, NLRP10, ZNF296, CCAR1, TEX38, PC, HDAC10, CNKSR3, NFIA, DNMT1, SNX17, CKAP4,
ALS2, BRD10, NCF2, ZNF346, IFNK, OR4D5, SMAD1, ATXN7L1, ZBTB44, RPS17, UPF1, PAX6, WHRN, WNT7A, PLXDC2, AIG1, WASF2, COL5A1, PCDHGA9, CYB5R2, EXTL2, SEMA3A, ZIC2, ALKBH4, EPS8L3,
AGFG2, SLC6A6, FRMPD4, USP43, GAL3ST2, UNC5C, SWSAP1, CSDC2, ZPBP, IGF1R, SYNE1, CDC42EP1, ZBTB7B, APOL2, GTF2H2, ZNF219, CRHR1, CEP85, PLCH2, TIGD5, MESP2, FAM20A, TPST2, GLCE, COTL1,
TCF12, TMEM132D, CTBP2, SRGAP2, CAPN15, CCDC88A, MINDY2, MOS, HIF1AN, GRAMD2B, AMELY, PDX1, ZFTRAF1, ZNF710, HECTD4, HAPSTR1, GFOD1, FGF6, HEG1, ULK1, PBX1, DVL3, IFT57, SCNN1B, AMBRA1,
GPD1, PCDHGA5, CRAMP1, SAT1, TFAP2B, TTLL3, CNBP, LSM14B, TTLL4, PLA2G7, NKAIN4, PITPNM1, MBD4, GDF11, RHOBTB3, GOPC, ZMAT3, ZCCHC3, DCAF6, BMS1, COA8, ELF3, BLZF1, RFX4, AATF,
CABLES1, ROCK1, RDH14, TSACC, C16orf95, AMER3, GBF1, HSPA12B, TTC4, ERG, RHOD, VPS36, RORA, ST8SIA2, PCDHAC1, ST6GALNAC4, YIPF3, PRKAR2A, ODAM, TOM1L1, NFE2L3, SLC1A3, DUSP9, RALY, HUNK,
SEL1L3, HOXC8, TMEM145, MNAT1, HELT, GPSM3, CACFD1, STAT4, CLEC16A, RAD50, NEURL2, PAN2, HEY2, SFTPA1, PAPPA2, REN, H2AC15, PRSS22, TXNL4B, PHKG1, LDAH, FTH1, PCDHGA4, FCN1, PUM2,
DBNDD2, MERTK, STRIP2, CCDC89, VAMP3, GM2A, ATF5, ELMOD3, COMMD2, EDEM3, PSMB9, GPC6, PSMB2, DMRTC2, CCND1, FAM228B, COXFA4L2, POLR2J, DNAL4, POPDC2, IBSP, TAS2R42, LRR1, IER3IP1, SEPTIN1,
ACTL7A, INPP5A, TYRP1, GLG1, CLDN12, EML5, ARK2N, ORAI2, HTR5A, SLC71A1, CACNG7, PYCR1, NFKBIB, DDIT3, DDB2, POU2F1, ADCY1, RHOU, NBR1, ZIC4, PPM1D, MEX3D, CORO1B, ZNF35, ZSCAN10,
PTPRA, CAMK2B, CA5B, KAT6A, FOXS1, PORCN, HIF1A, CLMN, ZCCHC24, DEF8, FAM185A, CSTB, RAB20, TFAP2E, UBE2L6, TATDN3, CA4, PPP2R2C, DYTN, HNRNPL, SIAH1, CHMP2B, PLXNB2, TKTL2, TSSK2,
TMEM230, JSRP1, LAMTOR1, CDT1, UBE2Z, ITGA3, PRDX6, PTPN2, LOC100505767, TMEM204, MEAF6, GSPT1, FSHR, HK3, KNDC1, RABEP1, DTX1, PCDHGB7, GPR107, TM2D2, GRM1, TPCN1, ZNF266, LHX5, ZNF688,
TTC24, PCED1A, RLIM, PPTC7, ATL2, PROP1, TSPAN9, ANKRD40, SOBP, DNALI1, CCL11, STAP2, TMEM42, CCNI, STEAP2, LYPD5, DPP3, RBMS1, TLCD3B, BMPR1A, ARHGAP33, INPP5B, ILDR1, RASAL3, ZNF385A,
FNBP1, ATP4B, AMPD1, FGFR4, TMEM243, FOXK1, MSANTD1, GNAO1, PHACTR2, PIGH, ZBTB14, INTS12, TMC8, LATS2, SVEP1, INTU, SYVN1, RHBDL3, RRAD, CXorf66, EXOG, ZNF846, LIMS2, ZFC3H1, GFM2,
GFY, CRTC1, ANKRD53, ETV4, PRSS37, DHDH, MYADML2, TAF1C, IFT20, AQP4, NCOA1, PCDHGA2, PEX10, PCYOX1L, B3GNT2, PDE12, POFUT1, RGSL1, DACH1, TCF19, GINS1, PPP1R14B, NPR1, INVS, C2orf80,
RUSC1, ZP1, UPK2, DCDC1, ROR2, MITF, SHC4, RTEL1, USP28, PSCA, SLC25A46, MEOX1, PGAP3, NUP62, SRGAP1, CCNK, KANK2, HSPA14, CASP9, MAB21L4, NAB2, SLC12A3, HEATR5A, TEP1, PCDHA2,
TNFRSF13B, SLC12A8, CSNK1G3, SGPL1, NUFIP2, ZBTB37, GRB2, KCNJ9, CAPN10, FADS6, RNASE12, RASA3, SSH2, CD248, ZHX3, GALM, YPEL2, DLX4, TESC, TCHHL1, ZNF142, TBKBP1, NCOR1, POLR3G, C2orf69,
PRSS41, ZMIZ1, PDE6H, DNAJC12, SEC31B, UTS2B, SEPTIN3, MLEC, GEMIN7, GRB7, PPP4R4, ICMT, RBM20, TCERG1, DIP2B, ID4, CD200R1L, WNT6, ZNF616, UBE2G1, VGLL1, NECTIN1, RYR1, ITGAD, ITFG2,
SAYSD1, TESK1, LYPD4, ARHGAP12, PRCC, HOXC12, LATS1, RNF182, SACK1F, SNAI2, OR5I1, TRAF4, TMEM8B, HS3ST1, HNRNPH1, SMC1B, MRPL24, GPR15, CDK1, TUSC2, POLR3GL, FZD7, LYRM1, GID4, FGF8,
RUSF1, BICRA, SIN3A, ARL6IP6, LIPN, LIPG, SELENOI, TMEM74, MTSS2, CNOT3, SYNE2, ANKRD60, POLM, GRID2IP, ANKRD42, VSX2, TMEM39A, ZNF175, SNX24, C9orf85, DDX59, KY, TAF9B, DUSP7, CEP57,
GPR142, SMARCAD1, PCDHGB3, ADAMTS4, BRF1, SRSF9, SAXO5, KCNG4, MREG, PITPNM3, TPGS1, TRIM16, ACAD11, SKIDA1, PATL1, KRT35, ZFP36L2, SACK1D, SH3BGRL, NFYA, CHPF, OTUD4, TDO2, RASA4, TRIP6,
GLT1D1, TBX4, VASN, TMEM37, DDX46, B4GALT5, FURIN, SPOP, DOT1L, DESI1, GALNT7, ATN1, PTPMT1, FBXO24, BSX, SHPRH, HERC3, MIPOL1, SMAD2, MRPL16, SCMH1, ID2, SCNM1, CHGB, TICAM2,
BEAN1, ZNF865, SRPRB, DLL4, ARL4C, PMEL, MPV17L2, SMC1A, TMT1A, TMEM132A, PCNX4, TCF20, METAP1, ZNF583, FAM234A, ZMYM4, CYP24A1, SEC14L2, RNASE11, DGUOK, PCSK4, KCNJ8, CYP27A1, PES1, OR5AR1,
TPRKB, SAPCD2, RBM41, SLC24A4, WWP1, CITED2, TLE3, INPP1, ZNF521, CLCN1, QTGAL, SDR9C7, ZFP90, TRIM54, CDK16, KCTD12, CALHM6, SNAP29, UBE2G2, DPYSL4, LAMP2, B3GALT4, TMF1, PTPRC, TMEM253,
GPATCH2, DNAJB7, MTHFD1, LFNG, ZBTB12, SLC12A4, NAAA, RWDD4, ZAR1, RHOT1, YTHDF1, KCND3, ZNF717, DFFB, PRM3, BARX2, TOMM22, ANGPT4, ZNF319, COQ3, SPOUT1, NRG2, MATCAP1, MIDN, PRRG2,
TNFRSF1A, PVALB, C12orf42, CERCAM, FOXO4, DBP, CASQ1, SLC16A7, RNF20, HPN, H3C15, VPS9D1, EGLN3, ETNPPL, PLTP, EVA1C, SHPK, C1orf146, ATG12, PYROXD2, SPIRE1, NCBP2, PAX3, C11orf65, CACNB4,
NKAP, GPSM1, PLEKHG2, PTPRB, TCFL5, HELZ, NT5C1A, GLB1L3, TRIM3, ODR4, MLLT1, FAM181B, DGKE, UGGT1, FAM91A1, BCLAF3, ATR, STXBP5L, KIAA0232, SLC10A5, C21orf91, ZDHHC1, BORCS6, BHLHA9, ZPLD1,
RAB39B, SYT14, PXN, ATAD5, ZNF467, OXNAD1, EML1, DSG3, CBY1, PCDHGB4, PCDHGA7, PCDHGA10, POM121L2, HCFC1R1, GRM2, ABHD3, ACTL7B, TUBE1, AHR, C14orf119, HOXA3, DYM, ARID5B, TBC1D4, GGA1,
ARMH4, ANTKMT, NWD2, MRPL11, PCDHGB1, HNRNPU, SP2, TMEM178A, FAAP20, CA8, PAK2, TUBB3, ZNF567, MED8, GADD45A, SIK2, HYAL2, CA7, SCHIP1, CCL13, JAM2, STK36, ROBO3, LSM6, NR1D1,
PHTF2, PIK3IP1, CLDND2, EDEM2, KRT75, ADAMTSL1, GRAMD1B, MAST4, ZNF23, MKNK2, MXD1, TMEM116, ZNF516, IMPA1, HOXC13, PCDHB3, EIF2AK2, AASDH, ANKDD1B, TBC1D22B, MS4A1, CACNA1G, PCDHGB6, POLR1C, VPS18,
SEBOX, CXCR1, KCTD18, PXYLP1, PLCB4, SURF4, RAB5C, GAS7, EPB41L1, UBALD1, SHLD1, PCDHA13, RSL1D1, ITK, PRSS35, BATF2, KIRREL2, TCHP, KCTD17, NPTX1, COMMD7, TAFA3, DENND4B, COG6, BSDC1,
RIIAD1, GDF6, CDKN3, DAGLA, GALE, FANCC, RASSF3, DDX56, SLC25A19, MRPS15, GPRC6A, UBXN7, CFLAR, GABRA6, RDM1, PRR29, PPIE, UBA7, MAPKAPK2, VIL1, NOG, PTPN4, SPTSSA, RNF181, RB1

Low expression (61):
N4BP2L1 MEST ITGA10 ITGA2B ADCK1 TOX3 CPNE6 WNT11 RESP18 ZNF189 ALPK1 NRP2 NDNF DNAJC13 MSLN DOK5 EPB41L4A UGT1A3 NECAB2 TANGO2 EPHB6 TCEA2 MRM2 SLC1A1 LRRC25
TMEM179 CDRT4 SNAPC1 CNNM3 ADGRG2 SPATA31F1 SLC6A7 CCDC28A DRC3 MC4R TTC29 DOCK2 CASP4 WDR47 CACNA1H DKK3 CARTPT XPO7 DCXR DUSP26 GABRA3 RGS4 CYP8B1 GNE PPP1R12A
GPC3 HTR2A ARPC1B FDFT1 MATN4 TSLIG3C DHX30 CCDC184 CORO2A CDKN2C ATG4A

Gene set: Declive (VI), molecular layer
